microRNA set: TNPO1
Species: Homo sapiens
Database: miEAA, NPInter precursor

microRNAs (3):
- hsa-mir-6807
- hsa-mir-181d
- hsa-mir-6766
